# Heterotopic Ossification

Organism: Homo sapiens
Source: Rat Genome Database disease ontology annotations
Evidence codes: EXP inferred from experiment; ISO sequence orthology

The development of bony substance in normally soft structures.

Genes annotated directly (5):
- CBFB (core-binding factor subunit beta): EXP from CTD PMID:17022082
- GNAS (GNAS complex locus): EXP from CTD PMID:18553568
- MKX (mohawk homeobox): ISO PMID:27370800
- RUNX2 (RUNX family transcription factor 2): ISO PMID:19940863
- SMAD4 (SMAD family member 4): ISO PMID:19940863

Further genes annotated to more specific terms (9):
AC109446.2 BGLAP BMP4 CANT1 CTNNB1 ENPP1 SPARC SPP1 XYLT1

Identifier: DOID:9003295
Synonyms: Ectopic Ossification; Pathological Ossification; Pathologic Ossification
Parent terms: is a Pathologic Processes
Child terms with annotated genes: Desbuquois dysplasia (3); progressive osseous heteroplasia (6); Ossification of Posterior Longitudinal Ligament (2)
